GO term: positive regulation of transmission of nerve impulse
Species: Homo sapiens
Database: Gene Ontology annotations
Description: Any process that activates, maintains or increases the frequency, rate or extent of transmission of a nerve impulse, the sequential electrochemical polarization and depolarization that travels across the membrane of a neuron in response to stimulation.
Identifier: GO:0051971
Synonyms: positive regulation of conduction of nerve impulse; up regulation of transmission of nerve impulse; up-regulation of transmission of nerve impulse; upregulation of transmission of nerve impulse
Parent terms: is a positive regulation of cell communication; is a positive regulation of nervous system process; is a regulation of transmission of nerve impulse
Regulates: positively regulates transmission of nerve impulse
Child terms with annotated genes: positive regulation of neuronal action potential (1)
Aspect: biological process
Evidence codes: IBA biological aspect of ancestor; IDA direct assay; IEA electronic annotation

Genes annotated directly (5):
- CARTPT (CART prepropeptide): involved in, IDA PMID:11711504
- CHRNB4 (cholinergic receptor nicotinic beta 4 subunit): involved in, IEA
- HCRT (hypocretin neuropeptide precursor): involved in, IBA; IEA
- ITGA2 (integrin subunit alpha 2): involved in, IEA
- MTNR1B (melatonin receptor 1B): involved in, IEA

Further genes annotated to more specific terms (1):
- GBA1 (glucosylceramidase beta 1)
